# RTEL1

Organism: Homo sapiens
Source: Harmonizome dataset Pathway Commons Protein-Protein Interactions
Set type: interacting protein
Association: protein-protein associations from low-throughput or high-throughput protein-protein interaction data
Measurement: association by data aggregation

regulator of telomere elongation helicase 1. This gene encodes a DNA helicase which functions in the stability, protection and elongation of telomeres and interacts with proteins in the shelterin complex known to protect telomeres during DNA replication. Mutations in this gene have been associated with dyskeratosis congenita and Hoyerall-Hreidarsson syndrome. Read-through transcription of this gene into the neighboring downstream gene, which encodes tumor necrosis factor receptor superfamily, member 6b, generates a non-coding transcript. Alternative splicing results in multiple transcript variants encoding different isoforms. [provided by RefSeq, Sep 2013] (NCBI Entrez Gene Database, 51750)

Genes (9):
CIAO1 CIAO2B CIAO3 CUL3 MMS19 RPA1 RPA2 RPA3 UBC

Link: http://www.ncbi.nlm.nih.gov/gene/51750
